Disease: clear cell renal cell carcinoma
Species: Rattus norvegicus
Database: Rat Genome Database disease ontology annotations
Description: A renal cell carcinoma that has material basis in cells that appear very pale or clear when examined under microscope.
Identifier: DOID:4467
Synonyms: ccRCC; clear cell carcinoma of kidney; clear cell kidney carcinoma; clear cell RCC; conventional (Clear cell) renal cell carcinoma; conventional renal cell carcinoma
Parent terms: is a renal cell carcinoma
Evidence codes: ISO sequence orthology

Genes annotated directly (352):
- Aars1: ISO from ClinVar PMID:25741868
- Aars2: ISO from ClinVar PMID:25741868
- Abca1: ISO from ClinVar PMID:15935359
- Abca4: ISO from ClinVar PMID:10090887
- Abca7: ISO from ClinVar PMID:25741868
- Abcb6: ISO from ClinVar PMID:25741868
- Abcd4: ISO from ClinVar PMID:25741868
- Acad9: ISO from ClinVar PMID:25741868
- Ackr3 (atypical chemokine receptor 3): ISO PMID:29218250
- Aco1: ISO from ClinVar PMID:25741868
- Aco2: ISO from ClinVar PMID:25741868
- Acot9: ISO from ClinVar PMID:25741868
- Actn4: ISO from ClinVar PMID:25741868
- Acvrl1: ISO from ClinVar PMID:15879500
- Adamts10: ISO from ClinVar PMID:25741868
- Adamts9: ISO from ClinVar PMID:28492532
- Adcy10: ISO from ClinVar PMID:25741868
- Adgrv1: ISO from ClinVar PMID:24033266
- Adk: ISO from ClinVar PMID:28492532
- Ager: ISO PMID:21947243
- Aip (AHR interacting HSP90 co-chaperone): ISO from ClinVar PMID:22720333
- Akt1: ISO from ClinVar PMID:25741868
- Aldh18a1: ISO from ClinVar PMID:25741868
- Alg8 (ALG8, alpha-1,3-glucosyltransferase): ISO from ClinVar PMID:25741868
- Alms1: ISO from ClinVar PMID:24400638
- Als2: ISO from ClinVar PMID:17576681
- Ankk1: ISO from ClinVar PMID:25741868
- Ankrd11: ISO from ClinVar PMID:25741868
- Anxa11: ISO from ClinVar PMID:25741868
- Ap3b1: ISO from ClinVar PMID:25741868
- Ap4m1: ISO from ClinVar PMID:25741868
- Ap5z1: ISO from ClinVar PMID:25741868
- Aprt: ISO from ClinVar PMID:25741868
- Arid1b: ISO from ClinVar PMID:18414213
- Atm: ISO from ClinVar PMID:11849780
- Atp5mc2: ISO PMID:28672194
- Atp5pb: ISO PMID:28672194
- Atp5po: ISO PMID:28672194
- Atrn: ISO from ClinVar PMID:25741868
- B3gat3: ISO from ClinVar PMID:25741868
- Bap1: ISO from ClinVar PMID:25741868
- Bax: ISO PMID:28551630
- Bcl11a: ISO from ClinVar PMID:25741868
- Bicc1: ISO from ClinVar PMID:25741868
- Birc3: disease progression, ISO PMID:31964418
- Birc5: exacerbates, ISO PMID:31964418
- Birc6: ameliorates, ISO PMID:31964418
- Bmper: ISO from ClinVar PMID:28492532
- Brat1 (BRCA1-associated ATM activator 1): ISO from ClinVar PMID:28492532
- Brwd3 (bromodomain and WD repeat domain containing 3): ISO from ClinVar PMID:25741868
- C2cd3 (C2 domain containing 3 centriole elongation regulator): ISO from ClinVar PMID:25741868
- C3: ISO from ClinVar PMID:25741868
- C6: ISO from ClinVar PMID:16199547
- Cacna1f: ISO from ClinVar PMID:11281458
- Cacna1s: ISO from ClinVar PMID:25741868
- Cacna2d1: ISO from ClinVar PMID:25741868
- Capn3: ISO from ClinVar PMID:25741868
- Cars2: ISO from ClinVar PMID:25741868
- Cblif (cobalamin binding intrinsic factor): ISO from ClinVar PMID:25741868
- Cc2d1a: ISO from ClinVar PMID:25741868
- Cc2d2a: ISO from ClinVar PMID:17576681
- Ccdc50: ISO from ClinVar PMID:25741868
- Cd36: ISO from ClinVar PMID:25741868
- Cdhr1: ISO from ClinVar PMID:25741868
- Cdk20: ISO from ClinVar PMID:25741868
- Cenpf: ISO from ClinVar PMID:25741868
- Cep104: ISO from ClinVar PMID:25741868
- Cep290: ISO from ClinVar PMID:25741868
- Cep63: ISO from ClinVar PMID:18414213
- Chchd10: ISO from ClinVar PMID:28492532
- Chd1l: ISO from ClinVar PMID:28492532
- Chd4: ISO PMID:28486105
- Chek2: ISO from ClinVar PMID:10617473
- Chmp1a: ISO from ClinVar PMID:28492532
- Clcn2: ISO from ClinVar PMID:25741868
- Clcnkb: ISO from ClinVar PMID:25741868
- Cntn5 (contactin 5): ISO from ClinVar PMID:25741868
- Cog6: ISO from ClinVar PMID:28492532
- Col11a2: ISO from ClinVar PMID:24033266
- Col1a1: ISO from ClinVar PMID:11317364
- Col4a1: ISO from ClinVar PMID:22522439
- Col4a2 (collagen type IV alpha 2 chain): ISO from ClinVar PMID:22209247
- Col4a6: ISO from ClinVar PMID:25741868
- Col6a1 (collagen type VI alpha 1 chain): ISO from ClinVar PMID:25741868
- Col6a2: ISO from ClinVar PMID:12840783
- Col6a3: ISO from ClinVar PMID:15689448
- Col9a3: ISO from ClinVar PMID:28492532
- Copb2 (coat protein complex I subunit beta 2): ISO from ClinVar PMID:28492532
- Cplane1 (ciliogenesis and planar polarity effector complex subunit 1): ISO from ClinVar PMID:25741868
- Cpt1a (carnitine palmitoyltransferase 1A): ISO from ClinVar PMID:17576681
- Cpt2: ISO from ClinVar PMID:10090476
- Crb2: ISO from ClinVar PMID:25741868
- Crispld2: ISO from ClinVar PMID:25741868
- Cryba4: ISO from ClinVar PMID:28492532
- Cryz: ISO from ClinVar PMID:25741868
- Csde1: ISO from ClinVar PMID:28492532
- Cubn: ISO from ClinVar PMID:25741868
- Cxcl12: ISO PMID:29218250
- Cxcr1: disease progression, ISO PMID:30883740
- Cxcr4: ISO PMID:29218250
- Cyp27a1: ISO from ClinVar PMID:28492532
- Dars2: ISO from ClinVar PMID:25741868
- Dchs1: ISO from ClinVar PMID:25741868
- Dctn1: ISO from ClinVar PMID:19506225
- Ddr1: ISO from ClinVar; ISO PMID:31018949 | severity, ISO PMID:27020590
- Dgat1: ISO from ClinVar PMID:23114594
- Dmd: ISO from ClinVar PMID:18583217
- Dmxl2: ISO from ClinVar PMID:25741868
- Dnaaf1: ISO from ClinVar PMID:16199547
- Dnah1: ISO from ClinVar PMID:25741868
- Dnah11: ISO from ClinVar PMID:24033266
- Dnah5 (dynein, axonemal, heavy chain 5): ISO from ClinVar PMID:24033266
- Dnah6: ISO from ClinVar PMID:25741868
- Dnah9: ISO from ClinVar PMID:25741868
- Dnmt1: ISO from ClinVar PMID:25741868; ISO from CTD PMID:27292127
- Dnmt3a: ISO from CTD PMID:27292127
- Dpyd: ISO from ClinVar PMID:10071185
- Drc4: ISO from ClinVar PMID:16199547
- Dscaml1: ISO from ClinVar PMID:25741868
- Efl1: ISO from ClinVar PMID:25741868
- Egfr: ISO from ClinVar PMID:28492532
- Egln3: ISO from ClinVar PMID:25741868 | disease progression, ISO PMID:23788753
- Ehhadh: ISO from ClinVar PMID:25741868
- Eif2b2: ISO from ClinVar PMID:11704758
- Eif2b3: ISO from ClinVar PMID:25741868
- Elac2: ISO from ClinVar PMID:28492532
- Elmod3: ISO from ClinVar PMID:25741868
- Eng (endoglin): severity, ISO PMID:16536758; ISO PMID:22204709
- Enpp1: ISO from ClinVar PMID:28492532
- Ep300: ISO PMID:28551630 | severity, ISO PMID:23029358
- Epha2: ISO from ClinVar PMID:28492532
- Ercc6: ISO from ClinVar PMID:19894250
- Etfb: ISO from ClinVar PMID:28492532
- Exo1: ISO from ClinVar PMID:28492532
- F2: ISO PMID:22065054
- Fam98c: ISO from ClinVar PMID:28492532
- Fanca: ISO from ClinVar PMID:15643609
- Fancb: ISO from ClinVar PMID:28492532
- Fancm: ISO from ClinVar PMID:25741868
- Fat1 (FAT atypical cadherin 1): ISO from ClinVar PMID:25741868
- Fat2: ISO from ClinVar PMID:28492532
- Fbn2: ISO from ClinVar PMID:25741868
- Fdxr (ferredoxin reductase): ISO from ClinVar PMID:25741868
- Fkbp10: ISO from ClinVar PMID:25741868
- Flna: ISO from ClinVar PMID:17576681
- Flt4 (Fms related receptor tyrosine kinase 4): ISO from CTD PMID:25239121
- Fras1: ISO from ClinVar PMID:25741868
- Frem1: ISO from ClinVar PMID:25741868
- Frem2: ISO from ClinVar PMID:25741868
- Fto: ISO PMID:32817424 | disease progression, ISO PMID:30648791 | treatment, ISO PMID:32817424
- Gata1: disease progression, ISO PMID:25230694
- Gata2: disease progression, ISO PMID:25230694
- Gckr (glucokinase regulator): ISO from ClinVar PMID:28492532
- Gjb2: ISO from ClinVar PMID:12792423
- Glis2: ISO from ClinVar PMID:25741868
- Gnal: ISO from ClinVar PMID:25741868
- Gpd1: ISO from ClinVar PMID:28492532
- Gpt2: ISO from ClinVar PMID:25741868
- Gstp1: ISO PMID:10383153
- Gucy2c: ISO from ClinVar PMID:25741868
- Gyg1 (glycogenin 1): ISO from ClinVar PMID:17576681
- Hace1: ISO from ClinVar PMID:25741868
- Hal: ISO from ClinVar PMID:28492532
- Hibch (3-hydroxyisobutyryl-CoA hydrolase): ISO from ClinVar PMID:25741868
- Hira: ISO from ClinVar PMID:25741868
- Hk1: ISO from ClinVar PMID:25741868
- Hlcs (holocarboxylase synthetase): ISO from ClinVar PMID:28492532
- Hnf1a: ISO from ClinVar PMID:10333057
- Homer2: ISO from ClinVar PMID:25741868
- Hpd: ISO from ClinVar PMID:25741868
- Hps1: ISO from ClinVar PMID:25741868
- Ift81: ISO from ClinVar PMID:28492532
- Igf1r: ISO PMID:19509240
- Ikbkb: ISO from ClinVar PMID:25741868
- Il1rn: ISO from ClinVar PMID:25741868
- Irf2bp2: ISO from ClinVar PMID:25741868
- Iscu: disease progression, ISO PMID:23449350
- Itga2b: ISO from ClinVar PMID:25741868
- Itga3: ISO from ClinVar PMID:25741868
- Itga4: ISO from ClinVar PMID:25741868
- Itga7: ISO from ClinVar PMID:24033266
- Itpr1: ISO from ClinVar PMID:25741868
- Kank1: ISO from ClinVar PMID:25741868
- Kat8: ISO PMID:23394073
- Kcnd3: ISO from ClinVar PMID:11310586
- Kdsr: ISO from ClinVar PMID:25741868
- Kmt2b: ISO from ClinVar PMID:25741868
- Lacc1: ISO from ClinVar PMID:25741868
- Lama5 (laminin subunit alpha 5): ISO from ClinVar PMID:25741868
- Lamb2: ISO from ClinVar PMID:20556798
- Lamc1: ISO from ClinVar PMID:25741868
- Lig1: ISO from ClinVar PMID:24033266
- Lmf1: ISO from ClinVar PMID:25741868
- Lpl: ISO from ClinVar PMID:28492532
- Lrp10: ISO from ClinVar PMID:25741868
- Lrp2 (LDL receptor related protein 2): ISO from ClinVar PMID:25741868
- Lrp5: ISO from ClinVar PMID:15024691
- Magt1: ISO from ClinVar PMID:25741868
- Map3k6: ISO from ClinVar PMID:25741868
- Map3k8: ameliorates, ISO PMID:23982215 | disease progression, ISO PMID:23982215
- Map4: ISO from ClinVar PMID:25741868
- Mars1: ISO from ClinVar PMID:25741868
- Med23: ISO from ClinVar PMID:25741868
- Mesp1: ISO from ClinVar PMID:25741868
- Mfn2: ISO from ClinVar PMID:16043786
- Mir210: ISO PMID:23449350
- Mki67: ISO from ClinVar PMID:25741868
- Mmaa: ISO from ClinVar PMID:25741868
- Mmp12: ISO PMID:11576837
- Mmp19: ISO from ClinVar PMID:25741868
- Morc2: ISO from ClinVar PMID:25741868
- Mthfr: severity, ISO PMID:20039875 | susceptibility, ISO PMID:21489764
- Mtr (5-methyltetrahydrofolate-homocysteine methyltransferase): ISO from ClinVar PMID:28492532
- Myc: severity, ISO PMID:21881486
- Myh3: ISO from ClinVar PMID:25741868
- Myh7b (myosin heavy chain 7B): ISO from ClinVar PMID:28492532
- Myo16: ISO from ClinVar PMID:25741868
- Nars2: ISO from ClinVar PMID:25741868
- Ndrg1: ISO from ClinVar PMID:25741868
- Ndufa9 (NADH:ubiquinone oxidoreductase subunit A9): ISO from ClinVar PMID:28492532
- Ndufs4 (NADH:ubiquinone oxidoreductase subunit S4): ISO from ClinVar PMID:28492532
- Ndufv3 (NADH:ubiquinone oxidoreductase subunit V3): ISO from ClinVar PMID:24033266
- Nf1: ISO from ClinVar PMID:25741868
- Nf2: ISO from ClinVar PMID:16199547
- Nin: ISO from ClinVar PMID:17576681
- Notch2: ISO from ClinVar PMID:25741868
- Notch3: ISO from ClinVar PMID:20038773
- Nphp1: ISO from ClinVar PMID:25741868
- Nprl3: ISO from ClinVar PMID:25741868
- Nt5c3a: ISO from ClinVar PMID:25741868
- Ogdh (oxoglutarate dehydrogenase): ISO from ClinVar PMID:28492532
- Osbpl2: ISO from ClinVar PMID:24033266
- P3h1: ISO from ClinVar PMID:25741868
- Pacs1: ISO from ClinVar PMID:25741868
- Pacs2 (phosphofurin acidic cluster sorting protein 2): ISO from ClinVar PMID:25741868
- Pak4: ISO from ClinVar | disease progression, ISO PMID:25744653
- Pak6: disease progression, ISO PMID:24715215
- Palb2: ISO from ClinVar PMID:17200668
- Papss2: ISO from ClinVar PMID:28492532
- Pc: ISO from ClinVar PMID:23973720
- Pde10a (phosphodiesterase 10A): ISO from ClinVar PMID:25741868
- Pde3a: ISO from ClinVar PMID:28492532
- Pdgfb: disease progression, ISO PMID:23879920; ISO PMID:25766258
- Pdgfrb: ISO from ClinVar PMID:28492532
- Phkg2 (phosphorylase kinase catalytic subunit gamma 2): ISO from ClinVar PMID:28492532
- Phyh: ISO from ClinVar PMID:25741868
- Pigg: ISO from ClinVar PMID:17576681
- Pign: ISO from ClinVar PMID:25741868
- Pigo: ISO from ClinVar PMID:28492532
- Pik3cd: ISO from ClinVar PMID:25741868
- Pkhd1: ISO from ClinVar PMID:12874454
- Plaa: ISO from ClinVar PMID:28492532
- Plcb1: ISO from ClinVar PMID:25741868
- Pml: ISO PMID:25293974
- Pnpla2: ISO from ClinVar PMID:25741868
- Polr3a: ISO from ClinVar PMID:25741868
- Por: ISO from ClinVar PMID:28492532
- Ppbp: ameliorates, ISO PMID:24335961 | disease progression, ISO PMID:24335961
- Ppib: ISO from ClinVar PMID:25741868
- Ppp2r3a: ISO from ClinVar PMID:25741868
- Prepl: ISO from ClinVar PMID:25741868
- Pten: ISO from ClinVar PMID:10866302
- Ptpn11: ISO from ClinVar PMID:25741868
- Ptpn13: ISO from ClinVar PMID:25741868
- Ptpro (protein tyrosine phosphatase, receptor type, O): ISO from ClinVar PMID:25741868
- Ptprs: ISO from ClinVar PMID:25741868
- Pum1: ISO from ClinVar PMID:25741868
- Pyroxd1: ISO from ClinVar PMID:28492532
- Qars1: ISO from ClinVar PMID:28492532
- Rab27a: ISO from ClinVar PMID:25741868
- Rab3gap1: ISO from ClinVar PMID:25741868
- Rad51: ISO from ClinVar PMID:25741868
- Rasgrp2: ISO from ClinVar PMID:19064721
- Rbck1: ISO from ClinVar PMID:17576681
- Rbfox1: ISO from ClinVar PMID:25741868
- Rere: ISO from ClinVar PMID:28492532
- Rig1: ISO from ClinVar PMID:25741868
- Rnaseh1: ISO from ClinVar PMID:25741868
- Rpgrip1l: ISO from ClinVar PMID:17576681
- Rubcn: ISO from ClinVar PMID:25741868
- Ryr2: ISO from ClinVar PMID:24033266
- Sacs: ISO from ClinVar PMID:19779133
- Scarb1: ISO from ClinVar PMID:25741868
- Scnn1a: ISO from ClinVar PMID:10523338
- Sdha: ISO from ClinVar PMID:25741868
- Sdhaf2: ISO from ClinVar PMID:16199547
- Sec24d: ISO from ClinVar PMID:25741868
- Sema3c (semaphorin 3C): ISO from ClinVar PMID:25741868
- Setd2 (SET domain containing 2, histone lysine methyltransferase): ISO from ClinVar; ISO PMID:26864202 | severity, ISO PMID:26891804
- Sh3tc2: ISO from ClinVar PMID:25741868
- Slc25a32: ISO from ClinVar PMID:26933868
- Slc25a46: ISO from ClinVar PMID:25741868
- Slc34a3: ISO from ClinVar PMID:16849419
- Slc6a8: ISO from ClinVar PMID:15154114
- Slco5a1: ISO from ClinVar PMID:28492532
- Smarcb1 (SWI/SNF related BAF chromatin remodeling complex subunit B1): ISO PMID:29218250
- Sord: ISO from ClinVar PMID:25741868
- Sp110: ISO from ClinVar PMID:25741868
- Sparc: ISO from ClinVar PMID:25741868
- Speg: ISO from ClinVar PMID:25741868
- Spg11: ISO from ClinVar PMID:19466474
- Spink1: ISO from ClinVar PMID:10691414
- Spink5: ISO from ClinVar PMID:11511292
- Sptan1: ISO from ClinVar PMID:25741868
- Srsf1: ISO from ClinVar; ISO PMID:21082031
- Srsf2 (serine and arginine rich splicing factor 2): ISO PMID:21082031
- Srsf4: ISO PMID:21082031
- Srsf5: ISO PMID:21082031
- Srsf6: ISO PMID:21082031
- Srsf7: ISO PMID:21082031
- Suco (SUN domain containing ossification factor): ISO from ClinVar PMID:28492532
- Syne1: ISO from ClinVar PMID:25401298
- Synj1: ISO from ClinVar PMID:25741868
- Synpo: ISO from ClinVar PMID:28492532
- Taf1 (TATA-box binding protein associated factor 1): ISO from ClinVar PMID:25741868
- Taf13: ISO from ClinVar PMID:25741868
- Taldo1: ISO from ClinVar PMID:25741868
- Tbc1d8b: ISO from ClinVar PMID:25741868
- Tbx15: ISO from ClinVar PMID:17576681
- Tbxas1: ISO from ClinVar PMID:25741868
- Thada: ISO from ClinVar PMID:25741868
- Tjp2 (tight junction protein 2): ISO from ClinVar PMID:24752540
- Tlr7: ISO from ClinVar PMID:25741868
- Tmem67: ISO from ClinVar PMID:17160906
- Tnnc1: ISO from ClinVar PMID:17576681
- Tns2: ISO from ClinVar PMID:28492532
- Tnxb: ISO from ClinVar PMID:25741868
- Tor1aip1: ISO from ClinVar PMID:25741868
- Tp53: ISO PMID:28551630
- Tp53bp2: ISO from ClinVar PMID:28492532
- Tpi1: ISO from ClinVar PMID:25741868
- Triobp: ISO from ClinVar PMID:25741868
- Trnt1 (tRNA nucleotidyl transferase 1): ISO from ClinVar PMID:25741868
- Trpv4: ISO from ClinVar PMID:25741868
- Ttn: ISO from ClinVar PMID:20890277
- Tusc3: ISO from ClinVar PMID:28492532
- Twnk: ISO from ClinVar PMID:25741868
- Ubr4: ISO from ClinVar PMID:25741868
- Uchl1: ISO from ClinVar PMID:25741868
- Utp4: ISO from ClinVar PMID:28492532
- Vav1: ISO from ClinVar PMID:25741868
- Vegfa (vascular endothelial growth factor A): ISO from CTD PMID:25239121
- Vhl: ISO from ClinVar PMID:10567493
- Vps13b: ISO from ClinVar PMID:19006247
- Vps33a: ISO from ClinVar PMID:25741868
- Vps33b: ISO from ClinVar PMID:25741868
- Vwf: ISO from ClinVar PMID:17190853
- Whrn: ISO from ClinVar PMID:24033266
- Wnk1: ISO from ClinVar PMID:25741868
- Wrn: ISO from ClinVar PMID:28492532
- Xiap: ameliorates, ISO PMID:31964418
- Zfyve26: ISO from ClinVar PMID:25741868

Genes annotated directly: ISO from ClinVar (2110):
Sfi1 Cd44 Soat1 Trabd2b Prpf38a Tpcn2 Adcy3 Batf3 Tut4 Vps13d Fam177a1 Atp6v1h Faf2 Rbm6 Gas2 Prss53 Rnf25 Bicd1 Gramd1c Ttc7a Hrc Tamm41 Zfp160 Txndc12 Mknk2
Cd28 Cope Smpd4 Pkn3 Ppfia1 Kif26a Letmd1 Ahcyl2 Ccdc158 Ermp1 Wdr20 Arvcf Commd7 Tmem50b Abl2 Bbs2 Sipa1l1 Ajuba Nr6a1 Vwa3b Acsm4 Ms4a13 Mettl13 Taf5l1 Tctn3
Cdhr3 Sfxn5 Arhgap26 Smg5 Tes Mapkapk5 Armh4 Dao Hps5 Uspl1 Bphl Kcnab3 Rwdd4 Dhx34 Nav2 Mideas Nav3 Ptpru Sp140 Tbccd1 Klrc3 Fgd1 Mia2 Mfn1 Snx13
Klhl22 Abca13 Adam18 Spa17 Eif2b1 Nufip1 Npepps Taf2 Myh15 Mrps35 Bclaf1 Sec14l4 Slc35f3 Kat14 Topbp1 Anxa13 Slc25a21 Kcnk6 Drc9 Prrg2 Phf3 Itgae Gpr108 Adamts16 Col27a1
Ntn3 Dnai4 Zfp683 Capza1 Tada1 Setd1a Clip4 Pcnx1 Enox2 Mmrn2 Proser1 Usp32 Nkrf Macrod2 Rchy1 Chp1 Appl1 Gpat3 Cops7a Brd2 Gls Rrbp1 Ppp6r1 Pbrm1 Zmym4
Pnkp Eipr1 Abcg2 Mapkapk2 Ttc8 Hdac9 Ltk Laptm4b Capn12 Abi3 Sqor Cfap74 Sart1 Clstn3 Cip2a Ebpl Capn7 Kynu Vcf2 Gli1 Nop9 Ankrd24 Polh Mccc2 Ampd3
Smco2 Rnf187 Akap8 Trip10 Aak1 Ddx47 Bltp1 Zcchc2 Mfsd12 Anapc4 Tdrd6 Rbbp5 Axin1 Akr1c1 Srp19 Pfkfb3 Exog Jaml Gtf2b Dpm1 Nol11 Isoc2a Sec23b Rpusd4 Ak9
Cemip2 Tubgcp6 Gatc Gadd45b Iah1 Myom3 Tmtc2 Cpsf2 Arhgef10l Atp10b Aldh9a1 Cyp4x1 Ttc27 Enpp3 Usp6nl Nmt2 Gga3 Slamf8 Gon4l Anpep Clcnka Heatr6 Sptbn5 Ago2 Stx6
Il1b Il6r Daglb Dvl2 Pcnx3 Wdr19 Aif1l C2cd2l Cfap43 Mark3 Cndp2 Dnph1 Lrp12 Fat3 Prlr Map3k9 Tpmt Pou5f1 Psmd6 Rbms1 Rfx8 Slc28a3 Tmem26 Atg7 Mst1
Tln1 Polk Ppp1r10 Zfp14 Acvr1 Cd68 Mgat4b Plagl1 Cyp17a1 Rtcb Snx1 Rrp8 Tcof1 Selenbp1 Gcdh Lilrb3 Nup107 Gak Stpg2 Fgd6 Ano2 Acaa1a Myo1c Ankrd42 Mdc1
Rad21 Etl4 Sf3b2 Gemin5 Hmgxb3 Ptprm Hspg2 Cfap126 Tbc1d22b Zmym1 Baz2a Tmem131l Pes1 Syne2 Traf5 Nostrin Nr2c1 Col23a1 Pdpr Ccdc9 Sema4c Ckap2 Sytl2 Kiaa0232 Zfyve27
Zfhx3 Sp100 Lrrfip2 Crebrf Uri1 Sirt5 Rmdn3 Sh3rf2 Paip1 Ubxn6 Srpra Rab11fip3 Cass4 Trhde Ybx1 Chtop Ubap1 Ccdc134 Caprin1 Calm2 Ylpm1 S100a4 Aspscr1 Adgrl3 Ranbp10
Sfmbt2 Trap1 Mapk8ip3 Bora Tmem134 Irgq Uhrf2 Cdc25b Emilin1 Hps3 Ssh2 Rcan3 Sel1l3 Nup210 Abtb2 Auh Hspa12b Fhip2a Vav2 Celsr1 Pkp3 Cped1 Adck2 C1h19orf47 Ap3m2
Treml2 Bin2 Slc44a3 Nadsyn1 Slc44a2 Slc39a11 Abhd16a Timm17a Chd9 Klhl8 Irag1 Eml3 Amz2 Flnc Klc1 Arl8b Lingo4 Colgalt1 Myo1d Saxo4 Rab24 Vps53 Mboat1 Faf1 Ccr2
Aldh1l1 Pamr1 Stag1 Stxbp5l Entpd2 Ddx18 Cpne2 Slc16a5 Plgrkt Igf2r Vezt Cnmd C1ql3 Nfx1 Dhx32 Gramd1a Ska1 Aff3 Dennd6b Ubap2l Ptgr3 Arnt2 Ruvbl2 Slc5a8 Enpep
Prdm5 Arhgap33 Wdr37 Plin4 Dnah2 Tdg Crybb2 Ubtd2 C5 Prr5l C5h1orf210 Rbbp8 Ccdc77 Helz Cmpk2 Matr3 Lrrc49 Cachd1 Oga Tex2 Slc5a12 Vim Kif6 Chd2 Vstm1
Capza2 Nr2c2 Ccn4 Zfp212 Pdxdc1 Ltb4r Slirp Slc39a1 Cfap251 Smarcad1 Romo1 Egln1 Arhgap45 Rusf1 Msantd4 Fbxw7 Ubac2 Mgst3 Garin5a Nlrp14 Usp30 Ccdc40 Pgf Lrrk2 Wfikkn1
Fbl Sf3a3 Zfp521 Prkd3 Metap2 Myo9a Ankrd46 Lrguk Kif21a Rlim Fau Wdr70 Lgals9 Plxna3 Ido1 Stx8 Eif1 Adgre1 Safb2 Lnpk Abcb10 Ogg1 Col3a1 Usp34 Tsc22d2
Gapdh Pabir3 Ddx20 Sgk2 Tasor2 Slc12a9 Amy1 Wdr72 Herpud2 Pdzd2 Ccdc69 Slc5a1 Bend4 Meis1 C10h17orf75 Cd70 Lrp1 Nol6 Pfkfb4 Stk38l Ppp1r9a Creb5 Cmya5 Eif4a3 Dennd6a
Bbs9 Zfp64 Tnfaip2 Obscn Gsap Adgrd1 Klhl32 Psmd13 Ptcd3 Atp6v0b Fgg Tia1 Aph1b Smc1a Pdcd4 Heatr1 Rictor Reck Ulk2 Mix23 Cand2 Slc9a2 Ank3 Neu4 Atp8b4
Med26 Iqce Pank4 Atp9b Tanc1 Wdr77 Fam151b Birc2 Ppp4r3b Ggnbp2 Supt7l Map4k3 Npl Hdac8 Crbn Cog3 Clu Pgap6 Ubash3b Fbxl5 Rcc2 Npm2 Sgcz Napg Nrcam
Tsnaxip1 Nedd4 Klhl7 Nup88 Tmprss13 Adamtsl3 Stag3 Sytl5 Mrpl39 Hibadh Plekhg7 Sema7a Evi5 Tut7 Mob2 Hectd4 Smurf2 Tspo Sorbs1 Gadd45g Adcy5 Atl2 Dnajb11 Rars2 Plcd1
Rabgap1 Plcl1 Plekhg3 Taf15 Atp2a2 Rbbp9 Pcm1 Nbea Eef1d Dnajc13 Anapc5 Sult1c2a Coasy Pofut2 Slc15a2 Cyb5r3 Hspa9 Wdr41 Marchf6 Tvp23b Slc47a1 Fbf1 Ell2 Atp8b3 Tead3
Rps27l Gpr107 Kifc1 Ggt1 Pdcd6ip Cars1 Itgb4 Trub2 Zfp185 Fam149b1 Timeless C1h11orf86 Cd34 Tmem169 Hfm1 Coro6 C1h11orf16 Trio Gcn1 Aldh1a1 Slc4a4 Pilra Smpdl3a Cd4 Galnt15
Npas3 Sema4a Srrt Itpkc Pla1a Rxrb Kndc1 Rnf213 Fbxl6 Swt1 Ptpn2 Ticrr Mtcl1 Apcdd1 Pias2 Gfm2 Rhobtb1 Dync2h1 Ippk Wbp4 Ttll9 Ncoa1 Nrdc Nudt15 Snrnp48
Siglecf Senp5 Themis2 Arhgap25 Drosha Gdap1l1 Tagln Pros1 Erbb2 Myo1f Mettl3 Tbck Ccdc97 Lyrm9 Kif20a Prune2 Cacna2d3 Cnot6 Cep70 Sdad1 Csad Rsu1 Usp13 Arl11 Pcif1
Pirb Glipr1l2 Cadps2 Hnf4a Wdr5 Ube2d1 Dcdc1-ps1 Tex264 Flii Flad1 Prdm15 Tor3a Ptgis Polm Clk4 Tbl3 Usp24 Ankle1 Mfge8 Plekha1 Map3k4 Slc22a18 Pxmp2 Card19 Egfl7
Bid Exoc7 Gstm4 Thbs1 Aplf Madd P4ha1 Ing4 Vmp1 Pank1 Yif1b Ubr3 Aifm2 Tspan2 Ppp2r1b Tesk2 Ninl Cxcl14 Nt5dc3 Ly6e Arhgef12 Lair1 Ywhab Tomm20 Aoah
Dnttip1 Cln3 Slc25a30 Ehd3 Cldn11 Bmp2k Gpn1 Ablim3 Plekhg4 Thra Ciroz Helz2 Ctsf Ppp3r1 Ly86 Aox1 Gabpa Gimap6 Scfd1 Snrnp200 Mkrn1 Cd46 Vps13a Gucy1a2 Myo6
Nos1ap Ankle2 Hdhd2 Exoc5 Gins3 Cd244 Nox4 Csf1 Fam169a Ptgfrn Prex1 Gcsh Espn Gsg1 Ssc5d Srebf2 Lrsam1 Prkacb Gmfb Lsp1 Ciita Rdh16 Scnn1b Rhbdf1 Col15a1
Pmpcb Map3k20 Gigyf1 Mrpl42 Zfp523 Pgm5 Guk1 Lrp1b Sh3pxd2b Tmem63a Ceacam4 Pi4k2b Usp28 Tmc7 Gpc5 Slc6a13 Mill2 Vps28 Smc1b Fcrl6 Hectd1 Cryaa Ehbp1 Krt12 Ptprf
Plxnb3 Dcaf11 Golga1 Szt2 Nelfb Ppfibp1 Dock8 Sarm1 Lrrc47 Copb1 Ctcfl1 Btaf1 Ss18 Atp1b4 Phf8 Spata13 Stab2 Cyb561 Mast3 Jrk Txndc15 Eme2 Atp6v0a1 Cd226 Adam33
Tmem205 Dnaaf8 Ewsr1 Rac2 Zfr2 Mcmbp Hdac1 Pacrgl Smyd2 Mettl26 Stard9 Vwa8 Ube2a Rab13 Eif3i Serping1 Recql5 Srpk1 Mn1 Smg7 Tmem132a Sult4a1 Kiaa0586 Cnnm3 Foxm1
Irag2 Tesc Bptf Rufy3 Utp6 Snx31 Usp40 Ptgr2 Nckap1l Slc43a2 Pde8a Plaat3 Tasp1 Krt86 Trpv2 Ogfod3 Ctsh Mtmr10 Arrdc3 Zbtb48 Echdc3 Sirt2 Muc1 Fbxl20 Mindy3
Pik3r2 Ncaph2 Accs Kmo Bloc1s2 Tatdn1 Bag1 Pbxip1 Ldah Adtrp Mak16 Rassf4 Med4 Nt5dc1 Tra2b Rbm22 Agtpbp1 Akr7a3 Wdr90 Ints10 Prss58 Map3k3 Faim Miox Pla2g4f
Herc2 Tmem38a Prpsap1 Dgcr2 Pitrm1 Adgrg2 Abcg4 Dip2c Mical2 Rbm19 Stk36 Aggf1 Ash1l Bcorl1 Lrig2 Ptger3 Plxnd1 Ddb1 Srfbp1 Ifrd1 Pcsk6 Tra2a Dbn1 Ide Ptbp1
Stau2 Eva1c Thoc2 Arfgap3 Apip Tmem222 Bend7 Pls1 Tpd52l2 Muc4 Pebp1 Dhx9 Ptpn18 Timm13 Dzank1 Mrpl20 Ero1b Il6st Haus6 Ap1ar Dcph1 Kmt2e Osbpl3 Mrps27 Snx21
Pou2f3 Slc39a5 Itpr3 Rab3gap2 Kpna4 Slc35d4 Abcc1 Myo1b Riok1 Atpaf1 Uggt1 Gbgt1 Agbl1 Usp39 Pam Atg9a Atxn7l3 Cdhr5 Kmt2c Itgax Kif15 Ankrd52 Xpnpep1 Xaf1 Hivep3
Hebp2 Cnpy1 Mettl22 Mea1 Herc3 Bltp3a Chrnb4 Clec4a3 Rapgef3 Tmem260 Tmem216 Rabl2 Agxt2 Tapbpl Etf1 Kcnk13 Ddx42 Drap1 Sms Elp2 Smarcal1 Rapgef1 Jpt2 Fam120a Atg4b
Tmem209 Chrna7 Wdfy4 Ankrd13d Mroh9 Pard3 Iqcn Ttc14 Atf6 Dnm3 Fbxw10 C5h9orf43 Tspan1 Pip5kl1 Zmynd15 Lsg1 Pald1 Ppp4r3a Cnn3 Map3k15 Crybb3 Mroh6 Smarcc1 Snx27 Dmpk
Grin2c Ccl4 Morn1 Ddx56 Ulk3 Myct1 Hsd17b13 Zdhhc13 Tbc1d1 C9h2orf72 Eif3l Bank1 Naa60 Rufy2 Clec6a-ps1 Stam Ptpn3 Gmpr Rai14 Prxl2b Gabpb1 Gdi1 Adcy6 Tmem156 Stra8
Chmp2a Rbm33 Elovl6 Rps6kb2 Nudt1 Csnk1a1 Sppl3 Cyp2c6 Selenow Gsdmd Rbmx Sardh Llgl2 Ano7 Sap30bp Atp5mc3 Fra10ac1 Mtfr1 Nid2 Taf5 Gatb Smarca2 Col4a4 Dus3l Map2k5
Rps14 Tecpr1 Slc1a5 Hipk1 Retreg1 Muc6 Phyhd1 Utrn Cdh18 Sparcl1 Dmxl1 Usp42 Rhbg Coq8a Myo10 Smarca4 Plekha7 D2hgdh Myh10 Cdk5rap3 Clec4f RT1-Db1 Med14 Actr8 Arhgef40
Ahctf1 Zc3h6 Tjp1 Cish Qsox2 Camta2 Reps1 Igsf5 Trim66 Ptpn21 Cd101 Muc16 Sec14l2 Cnnm1 Potefam1l1 Tmem192 Adgra2 Eif4a2 4930474N05Rikl Enpp2 Mettl24 Ash2l Tmem178a Tmem181 Ggct
Patl1 Clns1a Ripk2 Zc2hc1c Ints3 Adgrl4 Atg16l2 C16h19orf44 Ell3 Ppp3cc Pdia5 Lpcat2 Prpf39 Naca Fdx1 Slc22a4 Zbtb40 Chrd Dapk1 Abo Slc22a12 Mgam Ranbp2 Zfp418 Sgk1
Taf8 Slc44a1 Acadvl Ca14 Nlrx1 Msh3 Tmem143 Gsk3b Dhdds Hgfac Fgl1 Crtc3 Fam193a Cpap Micu2 Il27ra Rpl29 Sh2d4a Ogdhl Afdn Hpgd Atg4a Aff1 Cdk5rap1 Tcp11l2
Rplp1 Id1 Pla2r1 Tmx4 Wipi2 Kansl1 Stap2 Itih2 Tubgcp5 Adam9 Veph1 Best1 Itgal Cdc37 Prg2 Rbm39 Plekhs1 Mta3 Cryga Syvn1 Ahnak Iqcc U2af1l4 Apmap Fbxo22
Specc1 Atf6b Mcph1 Anxa2 Tle4 Hadhb Ephb3 Mamdc4 Gtf2h3 Ska3 Fip1l1 Synj2 Ipo7 Ddx52 Frmd4b Krt76 Ube2q2 Ppm1h Mgrn1 Ulk4 Nkiras1 Aebp1 Dnajc15 Ankrd44 Cd8b
Tchp Sema5b Atp23 Uimc1 Xpo6 Tsr1 Mospd2 Sfrp4 Slc22a6 Mpzl3 Trpc3 Sdf2 Il18bp Dbf4b Tsc2 Ttll2 Tspoap1 Slc25a16 Nbr1 Rwdd2b Abcc10 Atxn10 Dop1b Akap9 Nup37
Ngdn Mlxip Mmel1 Tom1 Stx18 Bzw1 Serpina6 Rgp1 Loxl1 Lats2 Rnf14 Gstcd Fam20b Zmiz1 Muc13 Tars3 Smarcc2 Zcchc7 Serpinf2 Vti1a Mpp3 Itgb5 Ptk6 Src Ccdc146
Glmn Itga11 Cd160 Nell2 Ptdss1 Kdm3b Plscr4 Mest Telo2 Arfgap1 Phc1 Trim41 Csnk2a2 Eps15 Ell Sf3b6 Kiaa1210 Agbl3 Mrpl47 Rexo5 Acss2 Psme4 Hsph1 Mov10 Zgrf1
Slc47a2 Syndig1 Pom121 Clcn3 Syf2 Pbx4 Acap3 Trmt11 Etv5 Atad5 Trappc13 Noxa1 Pfas Snx29 Efcab6 Ndufaf3 Ppargc1a Arhgef25 Atf7ip Kyat3 Nlrc3 Pcnx2 Pgam1 Poln Otud3
Senp1 Nek3 Sfmbt1 Tnfrsf1a Mxra7 Dgcr6 Dbf4 Lpin3 Uap1l1 Cul5 Mrpl21 Gpbp1 Dido1 Crnkl1 Slc4a5 B9d1 Fmr1 Mrpl1 Map3k13 Arpc2 Xcl1 Arap1 Wwc1 Pde4dip Kdr
Pafah2 Cse1l Gria4 Clcn6 Mboat2 Prkdc Tfap2e Vangl1 Bsph1 Rpl34 Slc17a1 Casp7 Glipr2 Slc25a48 Nnt Nat9 Dennd4a Pot1 Parp16 Naa25 Skic3 Gprin2 Prss37 Dpp10 Mycbp2
Scrn2 Phldb1 Lpgat1 Pgap1 Cers4 Cog8 Ubr1 Zmat5 Tmem94 Zfyve16 Cth Nherf4 Ckap2l Chd1 Qrich2 Crybg1 Dip2b Gbp4 Wdr3 Rab11fip5 Hsp90b1 Atp5f1b Nup42 Qsox1 Spef2
Dab2ip Abca5 Prr11 4933427D14Rikl Rpn1 Lnx1 Eya1 Vps52 Tfeb Slc41a2 Mctp2 Adamts7 Cfap206 Mthfd1l Sgsm2 Cfap91 Nfatc3 Rgs10 Cep85 Mrgbp Airim Txk Cdhr2 Creb3 Rnf157
Col22a1 Tmem184c Slc25a40 Actr5 Dcaf6 Unc45a Hus1 Tmem176b Slc7a2 Abcc3 Slc17a3 Hdlbp Gcnt2 Itfg1 Esrp2 Nalcn Usp36 Plcd4 Vps13c Pik3cb Nup133 Nlrp6 Pla2g4c Nhlrc3 Kctd6
Stard3 Eif4g1 Cux1 Kif5b Rnf123 Usp35 Dpp9 Gas5 Gjc3 Arfip1 Scrn3 Rab37 Dnase1 Pcyox1 Txndc16 Hnrnpa1 Mfng Rrp1b Ilf3 Slc5a6 Tmx3 Tmbim6 Art4 Mtif2 Nmral1
Pkn1 Dnajc4 Ablim2 Ccdc34 Entpd4 Polr3c Mga Usp25 Rbm28 Spg21 Rhot2 Ankmy2 Prkca Brd7 Acss1 Ep400 Trmt1l Disp2 Glb1l2 Ptprh Slc26a11 Ccdc61 Armc6 Pias1 Gsdma
Dtx3 Fam227b Golga7b Pla2g4a Cd9 Nub1 Gapdhs Ddx46 Senp6 Kdm5c Lypd3 Ppp1r12c Zik1 Pcsk7 Ccdc22 Plrg1 Ndufa13 Ssc4d Gsta5 Ppara Cstpp1 Zfp512 Mrpl52 Mms19 Cep170
Osm Atp10a Ccdc13 Farp1 Large2 Pdpk1 Hpse Arid4a Ada Atg2b Lbr Prex2 Nln Prtg Sec31a Slc7a11 Zfyve19 Parp6 Papola Macf1 Krtcap3 Rassf6 Nisch Cbx3 Smtn
Pik3c3 Cisd3 Calcr Enkd1 Papln Inpp5k Nt5c3b Rcsd1 Psma5 Stap1 Slco2b1 Zfp746 Rhot1 Creld2 Ca11 Qpctl Pusl1 Pdcd2l Chchd1 Ppp1r21 Rab2b Adam11 Tmprss9 Klkb1 Mtch1
Wipf3 Wdsub1 Col11a1 Slc22a2 Cd33 Slc68a1 Gnl2 Cpsf1 Tubd1 Dnaja3 Tpcn1 Cyp1a1 Slc8a1 Dock4 Eef2kmt Tex9 Hip1r Osgin1 Itgam Myo3b Ftsj3 Zbtb20 Ociad2 Cyb5rl Lmf2
Ipp Fhod1 Sinhcaf Scgn Tbc1d9b Irak2 Sftpd Dcaf15 Shisa4 Lmo7 Ttc39c Chtf18 Cast Espl1 Erlin1 Snx24 Zcwpw1 Mgst1 Mapk12 Meis3 Snrpa Dhx35 Auts2 Selenoo Ltbp2
Alox5 Cyp24a1 Kiaa0319 Pdcd7 Rnaseh2b Ralyl Usf2 Bak1 Rhobtb3 Bhmt2 Polq Ehmt2 Xpo7 Rpl31 Katna1 Elk3 Kank2 Cd163 C1rl Hsp90aa1 Sox5 Stx7 Tab2 Irs1 Psmc5
Mccc1 Rad51ap1 Rnf207 Rhoj Zkscan5 Mrpl45 Fryl Gda Paxbp1 Cep250 Tlcd3a Dhx37 Dcun1d1 Cobl Agap1 Mbip Kif22 Bcas3 Dock1 Abi2 Zfp236 Cdh4 Maoa Myom2 Scp2
Kif20b Camsap2 Dsg2 Rap1gap2 Map7d1 Spag17 Nsmaf Ark2n Ssh3 Cpxm1 Eef2k Gtf3a Camkmt Igfn1 Ube2h C3h9orf78 Clec9a Aven Osbpl5 Senp2 Lrp8 Mindy1 Cog1 Ttyh2 Cdh6
Tmem17 Stac2 Csnk2a1 Nherf2 Unc5b Pkm Golim4 Cryzl1 Rab18 Uba6 Abcc4 Patj Mtmr11 Col16a1 Tmem63b Cd209d R3hdm4 Tmed3 Fgfr4 Haus8 Gripap1 Zranb3 Sil1 Ptma Cnot1
Disp3 Slc5a10 Pde3b Txnrd2 Mctp1 Usp2 Eya2 Myo9b Nme7 Sh3bp2 Ptprg Col7a1 Myh13 Pkp4 Prodh2 Gse1 Mettl2a Slc26a6 Robo4 Cgnl1 Nt5c Pmepa1 Nqo2 Slc1a7 Map3k7
Lcp1 Sema6d Vps35l Dcp2 Cops6 Cfap263 Cep131 Btnl9 Msh4 Rab12 Trpv1 Ipo4 Tln2 Entr1 Dync1h1 Nsd1 Urb2 Tctn2 Npas2 Rnaseh2a Baz2b Emilin2 Mettl17 Slit3 Cript
Kcnt2 Coro1b Grm8 P3h2 Pgk1 Acin1 Clk3 C18h5orf46 Cilp Afmid Picalm Prtfdc1 Parvb Aldh16a1 Drc2 Ccdc186 Dtna Efr3a Ccdc125 Brwd1 Tdrd7 C1s Numbl Arhgef5 Golgb1
Dennd4c Kif2a Fbxl14 Zxdc Ankrd27 P2rx4 Cabcoco1 Adcy8 Phf2 Brd1 Pkd2 Klf11 Abcc6 Slc25a5 Mxd4 Pi4ka Nelfcd St6gal2 Lhpp Tnfaip1 Mcm3ap Zdhhc9 Hells Apbb3 Copg1
Anapc1 Dlat Atg4c Ahnak2 Tmem167b Ipo13 Rab25 Vwde Asb13 Tjp3 Lhx1 Thsd7a Gzmf Cd109 Aqr Dpp4 Zbtb11 Spata6l Ints7 Pvr Scin Snx25 Epsti1 Brd8 Lmo4
Plaur Col5a3 Wdr6 Lepr Cebpz Tdp2 Smim14 Shprh Kntc1 Ciao3 Slk Extl2 Zfand2a Cyfip1 Tmub2 Parp4 Idnk Slc35b4 Numb Rfng Pkd1l2 Sh3yl1 P3h3 Fam3b Scyl2
Mtfp1 Tle2 Ralgapb Trim36 Sfxn3 Olfml2a Rph3al Pwwp3a Ptpn6 Atp11a Itch Ydjc Eps8 Slc25a5-ps11 Calcoco2 Garem1 Cpa3 Cul9 Nup214 Gba1 Dpagt1 Epb41l3 Niban3 Hnrnpm Plpp3
Rpl4 Tbrg4 Flnb Kat5 Mme Tm7sf3 Dph5 Nit2 Spata20 Nfrkb Slc25a17 Stip1 Brd9 Dtx3l Mxd3 Jmjd6 Rala Col28a1 Slc6a18 Stk11ip Gys1 Atg3 L3mbtl4 Cdkl3 Glyat
Dcstamp Zbbx Zbtb8a Larp1 Irak3 Mrpl18 Psma2 Adamts2 Abcc8 Ptgds G3bp1 Trappc12 Znrf3 Ncoa6 Washc2c Frmd1 Slc3a1 Smap2 Trpm3 Aldh2 Nsd3 Ppp6r3 Rapgef6 Arhgap18 Kcp
Cd2ap Nxf1 Pak2 Skic8 Mthfd2l Capg Camk2g Mrrf Mrpl2 Cntrl Cfh Smim3 Tm4sf5 Cox10 Ero1a Adcy7 Mogat1 Dync1i2 Fbxo25 Ccnd3 Mlst8 Cldn18 Ipo9 Pnpt1 Sirpa
Aup1 Galnt1 Trim37 Cdk5rap2 Dcaf17 Ttc3 Phldb3 Tomm7 Aplp1 Shoc1 Prim2 Mical1 Eif5a Tbce Gpc3 Man2c1 Abcb8 Tmt1b Loxl2 Abcg1 Dmtf1 Eif3b Guf1 Tarbp1 Btbd8
Rbm11 Frg1 Kmt5c Hgs Ttc29 C9h2orf69 Scel Cdk14 Slc60a1 Cyp4f1 Pih1d1 Cdh5 Dync1li1 Ctbs Usp16 Cfi Gbp3 Sp4 Tmem255b Rab11fip4 Gpr176 Dctn5 Frmpd2 Psmc6 Aga
C5h9orf152 Glod4 Armc2 Neil1 Eif2ak1 Phldb2 Wdfy3 Leng8 Rrp12 Dnah14 Saxo1 Gbp1 Capn11 Uaca Cpz Dmc1 Ubxn11 Arhgap35 Sema6c Rad9b Arcn1 Ces1d Klhl12 Tmem184a Zswim4
C5h8orf34 Dbh Celf6 Fcf1 Kcnh8 Eno1 Erg Rdx Haus7 Krt78 Sec31b Wdr17 Sgpl1 Nod1 Fsd1 Srcin1 Cc2d1b Traf6 Tmem245 Trim5 Sars2 Tatdn3 Gtf3c3 Pla2g4d Gnl3
Psmd11 Gatd3a Hmcn1 B4galt6 Dhrs9 Vil1 Cntln Ldlrad3 Mdga1 Stk24 B4galt2 Noc3l Ralgapa1 Pum3 Mydgf Slc36a3 Fam91a1 Trappc1 Rbfa Tmem71 Iqgap3 Cpa5 Arhgef19 Myg1 Fgfr2
Zim1 RT1-Bb Hook3 Tpp2 Ssbp4 Fcgbp Tgds Mro Vps36 Clk1 Tmcc3 Skil Epc1 Klrb1 Iqgap2 Chic1 Plpbp Ccdc51 Tenm1 Hdgf Fggy Dctn4 Ica1l Prkci Epg5
Slc22a1 Smpdl3b Bdh2 Ttf2 Zdhhc2 Aagab Nle1 Csmd2 Lrriq1 Tfrc
